GAD Gene-Disease Associations
Organism: Homo sapiens
Source: Harmonizome
Gene-disease associations curated from genetic association studies

## abortion, habitual; recurrence
disease cluster belonging to disease group reproduction (Genetic Association Database)
Genes: F5, TP53

## hiv-1 infection
The type species of lentivirus and the etiologic agent of acquired immunodeficiency syndrome (AIDS). It is characterized by its cytopathic effect and affinity for the T4-lymphocyte. (Experimental Factor Ontology, EFO_0000180)
Genes: CCR5

## fetal membranes, premature rupture; obstetric labor, premature
disease cluster belonging to disease group unknown (Genetic Association Database)
Genes: IL1B, IL1RN

## sleep apnea, obstructive; sleep deprivation
disease cluster belonging to disease group other (Genetic Association Database)
Genes: TNF

## familial bronchiectasis.
disease cluster belonging to disease group other (Genetic Association Database)
Genes: TAP2

## hantavirus infections; hantavirus pulmonary syndrome; heart diseases; syndrome
disease cluster belonging to disease group infection (Genetic Association Database)
Genes: TNF

## albuminuria; diabetic nephropathies; diabetic nephropathy; diabetic retinopathy; disease progression
disease cluster belonging to disease group unknown (Genetic Association Database)
Genes: SCAF4, SOD1

## metabolic syndrome and electrocardiographic coronary artery disease
disease cluster belonging to disease group cardiovascular (Genetic Association Database)
Genes: ACE

## lung injury; pneumonia
disease cluster belonging to disease group unknown (Genetic Association Database)
Genes: MYLK

## x-linked dilated cardiomyopathy
disease cluster belonging to disease group cardiovascular (Genetic Association Database)
Genes: DMD

## endometrial neoplasms; neoplasms, hormone-dependent
disease cluster belonging to disease group cancer (Genetic Association Database)
Genes: AR

## atrophy; prenatal exposure delayed effects; substance-related disorders
disease cluster belonging to disease group unknown (Genetic Association Database)
Genes: BDNF

## apnea; apoplexy; blood coagulation disorders; brain ischemia; cerebrovascular disorders; hypotony, muscle; muscle hypotonia; protein c deficiency; seizures; stroke; thrombosis
disease cluster belonging to disease group cardiovascular (Genetic Association Database)
Genes: F2, F5, MTHFR, XK

## polycythemia vera; thrombocythemia, essential
disease cluster belonging to disease group hematological (Genetic Association Database)
Genes: JAK2

## chronic kidney insufficiency; renal insufficiency, chronic
disease cluster belonging to disease group unknown (Genetic Association Database)
Genes: ACE, APOE

## deafness; diabetes mellitus
disease cluster belonging to disease group unknown (Genetic Association Database)
Genes: MT-TL1

## lithium response
disease cluster belonging to disease group unknown (Genetic Association Database)
Genes: ATF4, CREB1, CREB3

## fragile x trinucleotide repeat
disease cluster belonging to disease group developmental (Genetic Association Database)
Genes: FMR1

## carcinoma, basal cell; neoplasms, second primary; skin basal cell carcinoma; skin neoplasms
disease cluster belonging to disease group cancer (Genetic Association Database)
Genes: CYP2D6, TNF, VDR

## leber congenital amaurosis and a normal ocular phenotype
disease cluster belonging to disease group other (Genetic Association Database)
Genes: CRX

## intracranial cavernous malformations
disease cluster belonging to disease group cardiovascular (Genetic Association Database)
Genes: KRIT1

## tumor progression
disease cluster belonging to disease group cancer (Genetic Association Database)
Genes: BRCA1

## coronary restenosis; inflammation
disease cluster belonging to disease group cardiovascular (Genetic Association Database)
Genes: IL10

## activated protein c resistance; protein s deficiency; thrombophilia; venous thrombosis
disease cluster belonging to disease group cardiovascular (Genetic Association Database)
Genes: F2, F5

## acute coronary syndrome; cardiovascular diseases; thrombosis
disease cluster belonging to disease group cardiovascular (Genetic Association Database)
Genes: CYP1A2, CYP2B6, CYP2C19, CYP2C9, CYP3A5

## cardiomyopathy, dilated; dcm - dilated cardiomyopathy; ventricular remodeling
disease cluster belonging to disease group cardiovascular (Genetic Association Database)
Genes: ADRB2

## beta-thalassemia; iron overload
disease cluster belonging to disease group hematological (Genetic Association Database)
Genes: HAMP, HFE

## epilepsy; myoclonic epilepsy, juvenile
disease cluster belonging to disease group neurological (Genetic Association Database)
Genes: TAP1

## frontal-limbic white matter pathway associations
disease cluster belonging to disease group neurological (Genetic Association Database)
Genes: SLC6A4

## lower body mass index
disease cluster belonging to disease group other (Genetic Association Database)
Genes: PPARA

